Set: SP4 human tf ARCHS4 coexpression
Species: Homo sapiens
Database: Enrichr library ARCHS4 TFs Coexp
Set type: genes whose expression correlates most with the named gene across public RNA-seq samples
Resource: http://amp.pharm.mssm.edu/archs4

Genes (299):
AASS, ABI1, AC006153.3, AC007906.1, AC084219.2, AC110926.4, ADD2, ADGRF5P1, AEBP2, AL354828.2, AMN1, ANGPT4, ANKRD12, ASB18, ATP5MGL, ATP6AP1L, AUNIP, B9D2, BAZ2B, BCL11B, BICRAL, BLTP3B, BRD3, BTF3L4, C17orf75,
C5orf22, CACNA1F, CBX5, CCDC66, CCDC90B, CCSER1, CELF1, CENPCP1, CEP295NL, CES4A, CETN3, CFAP97D1, CHRNB1, CLCN1, CLLU1, CLVS1, CNOT7, CREB1, CRIPTO3, CRKL, CRLF3, CTB-167G5.6, CTC-338M12.13, CTC-559E9.6, CTD-2192J16.17,
CTD-2521M24.4, CTD-2554C21.2, CXADR, CYB5D1, DAAM1, DENND5B, DMBT1L1, DPYSL2, DSCAM, DUXAP7, DZANK1, EIF4E, EPHA3, ETFBKMT, FABP5P3, FAM117B, FAUP2, FBXL20, FKBP3, FNBP1L, FZD3, GDAP1, GGNBP1, GLB1L3, GLRA1,
GNG2, GPRASP3, GSTA4, GUCY1B1, GUSBP2, H3-3B, HDAC2, HDHD2, HERC2P9, HIGD1AP17, HMGB3, HNRNPA1L2, HNRNPDL, HS2ST1, HUNK, IFT56, IFT74, IGDCC4, INSL6, INTS4, KBTBD6, KCNH7, KCNRG, KIF6, KLF7P1,
KLHL7, KMT2E, KRTAP9-6, LHX6, LRRC49, LRRTM2, LUC7L, LYG2, LYPLA1, MAF, MAGI2, MCPH1, MEF2C, METTL14, MIA-RAB4B, MLLT11, MMP16, MOB4, MORF4L1, MRPL42, MRPS31P5, MS4A5, MYADML, MYEF2, N4BP2,
NAP1L3, NEMF, NEXMIF, NHLRC2, NMT2, NOL11, NOL4, NOM1, NPFFR1, NREP, NRXN3, NUCLEOLINP1, NXPH2, NYAP2, NYNRIN, PAIP2, PAXBP1, PDE4C, PDIK1L, PGAP1, PHIP, PKD1L2, PLCXD2, PMS1, PPP2R5E,
PPP6R3, PRAMEF1, PRR19, PRR23C, PTBP2, PTPN4, PWWP2A, PXYLP1, RAB2B, RAD52, RBPJ, RGPD5, RHNO1, RHOT1, RICTOR, RNGTT, RO60, RP1-76C18.1, RP11-104G3.2, RP11-1217F2.1, RP11-153M7.3, RP11-177B4.1, RP11-252I14.1, RP11-307A17.2, RP11-312B8.2,
RP11-33E24.3, RP11-34P1.1, RP11-359H18.2, RP11-432B6.1, RP11-551L14.4, RP11-722G7.1, RPS26P8, RPS4XP5, RUFY3, SCHIP1, SCLT1, SECISBP2, SELENOT, SENP7, SEPTIN7, SERF1A, SLC25A26, SLC30A2, SLC4A8, SLC68A2P, SLC6A1, SLC9C2, SLFN12L, SMG1P4, SNCAIP,
SNTG1, SNX10, SOX11, SOX4, SRGAP2B, SRP9, SRSF10, ST6GAL1, ST6GAL2, STMN1, STMP1, STRN3, STX7, SUB1, SUMO2, SUMO2P7, SUPT20H, SYNDIG1, TCAIM, TCF4, TDP1, TEX9, THAP6, TIMCCP1, TMEM116,
TMEM213, TMEM38B, TNKS, TNPO1P2, TNPO1P3, TNRC6B, TPTE2P2, TRIM13, TRIM36, TRIM59, TRMT10B, TRMT61B, TTC3P1, TUBA1A, TULP4, TUSC3, TUT4, UBE2V2, UBE3A, UNC50, UNC5D, UVRAG, VEZT, WDR48, WNK3,
WSB1, XKR5, YWHAQP5, ZBED8, ZBTB41, ZC2HC1A, ZCCHC18, ZDHHC15, ZDHHC8BP, ZFP82, ZNF19, ZNF195, ZNF223, ZNF234, ZNF253, ZNF254, ZNF264, ZNF287, ZNF292, ZNF32, ZNF343, ZNF345, ZNF382, ZNF397, ZNF43,
ZNF432, ZNF454, ZNF493, ZNF506, ZNF521, ZNF527, ZNF548, ZNF606, ZNF626, ZNF667, ZNF674, ZNF675, ZNF681, ZNF69, ZNF714, ZNF738, ZNF791, ZNF813, ZNF814, ZNF891, ZNF91, ZNF969P, ZNF99, ZSCAN30
